Organism: Homo sapiens
Source: ChEA3 tissue library, ovary
Content: genes co-expressed with the factor in samples of this tissue

Co-expressed genes (300):
ST13P5, SPANXN5, RP11-136I14.3, RP11-424E7.6, YME1L1P1, ZSWIM5P3, RP3-343K2.4, APOOP3, GS1-531I17.2, PABPC1P9, RP11-3M1.3, OR52U1P, MFAP1P1, HTR2A, RP11-248J23.5, LILRP2, ZFY, MTCO2P21, RP11-108N13.1, RP11-451F14.1, DUSP21, TRBV5-1, RP11-272L13.4, RP11-188I24.1, MARK3P3,
MTCYBP32, OR14K1, ATXN7L2, RP11-570P14.1, TMED10P2, MTND5P19, PPM1J, PSMA2P1, AC013268.3, RP11-260N14.1, RP11-453E17.4, CYCSP24, MSMP, DCAF13P1, RP11-93M12.1, CFAP45, FRG1KP, PTMAP2, BMPR1AP1, MRPS35P3, CTC-303L1.1, RP13-383K5.4, RP11-340M11.1, AC004453.8, RP13-39P12.2,
HOXB4, CCDC150P1, SLC24A3, AP000351.3, MTND4P35, FTH1P11, RP3-455H14.1, MRPL53P1, RP11-532L16.1, SEPHS1P7, INHCAP, RP11-467L19.11, GS1-124K5.10, RAB28P5, FAM47DP, VDAC1P5, HEMGN, ZNF547, RP11-141P6.1, CLEC6A, RP11-425L10.1, MTND3P10, FP325317.1, CTXND1, RP11-403P17.5,
CCDC17, RP11-9J18.1, RP11-618P13.1, AC073150.6, AC006335.11, RPL35P2, GGTA1P, RP11-686D22.10, NRDE2, SPINK13, ARL14EPL, RP4-633I8.3, TMSB4XP4, AC005682.6, ZIK1P1, MIPEPP3, RP11-190A12.7, AC010150.1, RP1-3E10.2, RPS4XP22, OR14A16, MARK2P8, PIGCP1, WDR7, AC010900.2,
SALL3, MTRF1, RP11-114H7.1, CYP17A1, RP11-308D16.1, USP50, PSMB3P2, RP11-524C21.1, RPL31P52, HAUS6P1, HS6ST2, RP3-407E4.3, RP11-137N23.1, AQP7P1, LRRC27, RP11-366M4.11, GOLGA1, RP11-347C18.1, DRD2, SPRED2, RAC1P4, NUBPL, RNF32, BTF3P12, SUDS3P1,
HSPA8P3, GCNT2P1, SPAG6, C1orf174, APOBEC3G, EIF4E2, UBASH3A, NFYA, ADIG, RP13-512J5.1, C9orf153, FAM124B, AC006987.4, ZNF81, AC084219.2, KCNJ18, PRSS42P, DDX18P5, RPL7P59, ELMO1, SIGLEC7, CTD-3030D20.1, RPL21P10, RSL24D1P8, LMO2,
GRM8, PLAAT5, EGF, FDPSP1, CH17-140K24.5, P2RY12, RPS3P6, GOLGA8O, CTD-2140B24.4, BNIP3P42, RP3-510O8.3, THAP12P3, TRIM60P14, CYB561A3, TRIM64, OTOR, PRRT1, SIRAL1, CFAP299, CPEB3, SEPTIN7P8, RP11-77H9.1, RAET1K, HNRNPA1P46, SAMD15,
RP11-284B18.3, AL365202.1, AC096664.1, DDX11L16, PMP2, KDM4D, TRIM43CP, IPO8P1, DPCD, RP11-160C18.2, RP11-161H23.10, ESAM, TPST2P1, RAC1P3, RP11-437B10.1, NEK4, NCAM1, RPS3AP4, NFAM1, MTCO2P27, CAPNS2, OTUD6A, RP11-395C17.1, RP11-562A8.1, CDC40,
RARB, SYF2, RP11-1016B18.1, RPL5P6, RP4-738P11.4, RAP2C, CREM, RP1-145M24.1, BAK1P1, GNG2, EIF2AK3, SEPHS1P6, EIF4E1B, TLCD5, TSPYL3, GPR85, IL7, TRHR, TARM1, WIF1, RP11-1094M14.7, COG7, SPATA31E3P, CADM3, ATG14,
TIFA, HTN3, C10orf90, FGF22, PRH2, RNF20, ARMCX5, LRRC4C, RP11-463D19.2, TTC12, KCNH8, GAPDHP32, ZNF233, RAD9B, ZNF106, RP11-235P11.1, AC003989.4, RP11-448K10.1, TRBV7-2, AC067945.3, HSP90AB4P, RNASEH2B, BCAP31P1, RCOR3, NME7,
RAC1P2, AKAP4, ZMAT4, ESRRG, AKAP7, SELE, FCRL6, MTHFD1P1, CATSPERG, RP11-561C5.4, CEP350, CCL13, PLCL2, RP4-740C4.5, CFAP210, CLPSL1, AP002962.1, CWF19L2, RP11-290L7.5, ADORA2BP1, TFEC, RNF25, ASIC2, TESPA1, PDILT,
GPR171, CTD-2566J3.2, CALHM5, RBMS3, CD1E, AKR1B1P1, TSPYL2, PCDHGC5, DR1, AP004289.2, SEC14L1P1, DDX18, ARHGAP35, ZKSCAN2, RERE, RP11-10A2.1, MMP8, SLFN12, REEP2, BGN, RP11-14I2.2, AC093162.5, RP4-593M8.1, EIF4A1P1, ETFBKMT

Transcription factor: HDX (highly divergent homeobox)
